microRNA set: PDIA4
Species: Homo sapiens
Database: miEAA, NPInter mature

microRNAs (34):
hsa-miR-1224-3p, hsa-miR-1276, hsa-miR-1305, hsa-miR-186-3p, hsa-miR-18a-3p, hsa-miR-18b-3p, hsa-miR-302a-3p, hsa-miR-3133, hsa-miR-3148, hsa-miR-3154, hsa-miR-335-3p, hsa-miR-342-3p, hsa-miR-371a-3p, hsa-miR-377-3p, hsa-miR-421, hsa-miR-4251, hsa-miR-4266, hsa-miR-4282, hsa-miR-493-3p, hsa-miR-494-3p, hsa-miR-513a-3p, hsa-miR-513b-5p, hsa-miR-539-5p, hsa-miR-548c-3p, hsa-miR-548p,
hsa-miR-551b-3p, hsa-miR-570-3p, hsa-miR-580-3p, hsa-miR-590-3p, hsa-miR-605-5p, hsa-miR-607, hsa-miR-875-3p, hsa-miR-877-3p, hsa-miR-9-3p
